# diacylglycerol binding

Organism: Mus musculus
Source: Gene Ontology annotations
Aspect: molecular function
Evidence codes: IDA direct assay; IEA electronic annotation; IMP mutant phenotype; ISO sequence orthology

Binding to a diacylglycerol, a diester of glycerol and two fatty acids.

Genes annotated directly (10):
- Cdipt (CDP-diacylglycerol--inositol 3-phosphatidyltransferase): enables, ISO; IEA
- Dgat1 (diacylglycerol O-acyltransferase 1): enables, ISO
- Fitm1 (fat storage-inducing transmembrane protein 1): enables, IDA PMID:22106267
- Fitm2 (fat storage-inducing transmembrane protein 2): enables, IDA PMID:22106267
- Plin3 (perilipin 3): enables, ISO
- Pltp (phospholipid transfer protein): enables, IEA; ISO
- Rasgrp1 (RAS guanyl releasing protein 1): enables, IEA; ISO
- Rasgrp4 (RAS guanyl releasing protein 4): enables, IDA PMID:17523924
- Trpc2 (transient receptor potential cation channel, subfamily C, member 2): enables, IMP PMID:14642279
- Unc13a (unc-13 homolog A): enables, IDA PMID:15123597; IEA

Genes annotated directly: enables, IEA (4):
Dgkk, Rasgrp3, Unc13b, Unc13c

Identifier: GO:0019992
Parent terms: is a lipid binding
